Organism: Homo sapiens
Source: Harmonizome dataset Pathway Commons Protein-Protein Interactions
Set type: interacting protein
Association: protein-protein associations from low-throughput or high-throughput protein-protein interaction data
Measurement: association by data aggregation

Genes (1309):
ASS1, H1-0, HADHB, ARF4, LGMN, NUP88, KPNA2, MOGS, SNRPC, IGHM, TCF7L2, KRT82, PLS3, PCBP1, NCAPD3, NAA38, LGALS1, CTSA, SAP30, PFKL, MDH2, RPA1, KRT24, DDX52, RAB35,
PLOD1, H2AZ2, MYH9, TFAM, DEFA1, ACSM3, NUDT21, ATR, GTF3C4, KRT13, KCNH2, RFC4, RPF2, HSPA9, PRDX4, FERMT3, H2AC7, SLC25A3, FASN, COPG2, PCBP2, CAND1, DYNC1H1, PI4KA, PSME4,
STOM, VDAC1, TUBA1C, EXOSC3, HIP1R, SFPQ, ATG7, KRT75, TF, H1-10, ESD, PICALM, SRSF9, RNMT, COASY, ATP5ME, H2BC12, CSTA, PMVK, RPLP2, AGO1, HSP90AB1, GTF3C1, POLE, RPL34,
H2AC4, HNRNPA1, DSG4, BUB3, EHMT1, PURA, ILF2, TUBA1A, AMPD1, ZNF638, PABPC1, CAPN1, DNAJC10, HK2, CUL3, EIF4ENIF1, KRT1, RPL37A, TCP1, DNAJB6, KRT6B, PRTN3, STIP1, GARS1, PIK3CA,
ATP2A2, DLST, SRP9, SNRNP27, AK2, FNIP1, DSC2, ATP1A2, ALYREF, NFKB1, G3BP1, PDIA6, VARS1, UBD, MAPK1, NQO1, SF3B3, QARS, XRN2, CHMP2A, RAVER1, RFC3, F7, AGO2, FAM91A1,
FLG2, POF1B, EEF1B2, VAPA, RPL19, WDR62, PHB2, TAF15, ATP5F1C, EPS15L1, PHB1, NAP1L4, PPP1CC, SNRPA, KIF2C, RAB3GAP2, KRT77, HACL2, NDUFA2, GPS2, HNRNPH2, MCCC1, CHD3, HYOU1, DGAT2L7P,
TMC1, TARDBP, HSPB1, CIRBP, MCM6, HAUS1, ACTN4, PYCR1, KRT3, STAT5B, H3-4, RSL1D1, RPL36AL, HSD17B10, RFC2, ASF1A, H2BC9, LGALS3BP, PSMA5, IGF2BP2, SERBP1, LYPLA1, GCDH, AZGP1, MCM7,
SLC25A5, POLR2E, RPL13, RPS16, SSBP1, RBM39, BCAS2, MDN1, S100A16, RPL12, WDFY3, DRG1, YWHAE, UTP18, GRPEL1, ZNF281, LSM2, DNAJB1, XPO5, CD2AP, EPPK1, KMT2D, ACO2, RBM28, H2BC3,
SAR1B, RPL36A, H4C6, AHCY, ALB, NSUN2, RPSA, CHCHD3, AP2S1, EXOSC2, TRIM45, TCF7, H2BC17, NAA15, SLIRP, EPDR1, RPL10L, FLNA, RACK1, YES1, PDHB, MEMO1, DLD, CCT7, DSG1,
TUBB2A, DBN1, TUBG1, SRSF2, MACF1, DEFA3, PRKRA, RPL15, PWP1, BOLA2, KRT5, PSMA7, ASF1B, TAGLN2, PLRG1, RNF40, MRPL12, HNRNPK, SKP1, EPRS1, PTGES3, GABARAP, EIF3D, FUBP1, PKM,
PSMC3, LRPPRC, MYBBP1A, RPS12, CAPRIN1, SMC2, SERPINB4, DECR1, CLTA, IST1, IRAK1, ACTR2, S100A7, EIF3E, SNRPD1, RALY, MAPKAPK3, RBM3, GLRX3, KRT33B, POFUT2, RBM4, RANBP6, HNRNPDL, DDX27,
PPID, PLK1, PUM1, RPS6, BLVRB, SUCLG1, NEDD8, CD81, RPL35, HLA-B, HAT1, NOC3L, PPP2R1A, PIN1, PRKAA1, NCAPH2, ZNF510, HDAC3, PDXK, RANBP2, EIF3A, PSMB2, PCCA, KRT9, ANP32B,
ANK2, RECQL, EIF4A3, IGHG1, ATG3, HSPA1L, FBXW8, SARS1, TUBA4A, POLR2B, CTSH, EIF2S1, NAPA, CCT3, NIP7, H3-3A, GFAP, PIK3CB, PSMD11, PABPN1, DPM1, RPL3, PYGO2, SEC31A, RANBP1,
NDUFA8, IGF2BP1, OSBPL10, HPRT1, IQGAP2, GLA, TUT4, NUP93, XRN1, POLR1A, SLC25A1, GUCY2F, ATAD3A, PRDM9, KRT2, EEF2, MYL6, MTPN, NUCLEOLIN, MYO9B, GMPS, ALDH2, CPSF6, IGSF8, DDX42,
KARS1, EBNA1BP2, GRSF1, KRT17, SNX3, ENO2, SEC24B, HIP1, SMC1A, WDR77, RBBP5, RUVBL2, GP1BB, MYO9A, ALDOC, RPL28, GSTK1, SF3B4, NIPSNAP1, CCT6A, PYGO1, RPL17, PRDX2, REST, H2AC20,
RPL27, TSLIG3A, RPS17, RCN2, LMNA, CHD4, HADHA, TEFM, DNMT3B, LRRC15, CORO1C, ARID4A, SMARCC1, SAMHD1, HNRNPH1, TUBB4B, GOLGA7, PLEC, SRSF7, PYGL, RAB33B, ATP5F1A, STRAP, RPL6, H2AC6,
ERCC3, NUP153, PTBP1, H1-4, MYO18A, RAC1, FAU, SF1, VCAM1, PHF5A, TUBB6, PSMA2, SDHB, FANCD2, RPL27A, SNRPB, ATP5F1B, PARP1, H2BC21, C18orf32, PSPC1, HSPA4L, HSPA1B, DDX20, EIF4E,
MIB2, HERC2, HBG2, HBZ, DNAAF4, BCKDHA, PGAM2, TTC27, PSMC5, HNRNPL, GPC4, RPL21, TYMS, SUZ12, AKAP8L, GRWD1, MAPKAP1, HNRNPH3, S100A8, TMEM160, DDX19B, HASPIN, SUDS3, RPN1, PIK3R1,
RTCB, GYG1, AIMP2, ATP5PO, IPO13, RPL38, MYC, PSMA6, JUP, CAD, NDUFS3, HNRNPA3, XRCC5, ANKRD17, CDK1, HSPE1, CHMP4B, EIF4A1, IGLC1, RPL4, PHF21A, PABPC4, LEF1, GATAD2A, CHTOP,
PPIH, PPP2R2B, DDX21, SRSF6, MCM4, PCMT1, GABARAPL2, GAR1, APRT, KRT19, EIF4H, PSME3, MTHFD1, COA6, HUWE1, RRP1, SLC25A11, NOM1, DYNC2H1, MMS19, DNMT1, RPL35A, VAPB, IMMT, NUP133,
H3C2, GTF2B, GPI, TXN, NOP2, ACTR3, RPS27, MAX, SYNCRIP, HDAC2, PNP, UBR2, DOK7, MACROD1, UBA5, SSR4, SEC23A, POTEF, PSMC3IP, ACADM, H2BC14, RB1, H2AC1, MARS1, BLOC1S1,
ALDH3A2, TIMM50, VTA1, RBBP6, RPS19, ACTA2, HMGB2, RPL26, HNRNPA0, PTGES2, YARS1, ARG1, PSMC2, PFKP, H2AJ, NCOA7, VIM, ARID4B, PSMC1, IPO5, PES1, RPL10, DPF2, YBX1, AGL,
HNRNPAB, RPL7, TBL1X, UBA52, RAB10, VAMP8, PPP3CB, ELP1, DHX30, CHTF18, HDAC8, PAIP2, TNRC6B, CSNK1A1, HNRNPD, IGF2BP3, FLNB, SMARCA5, MRPS22, ATP6V1G2, NEK9, MRPS23, EFTUD2, ATRX, PFN2,
PCBD1, RCBTB1, KRT78, H2BC18, DDX24, LARP1, PCCB, IPO7, WBP2, GART, NDUFS1, NIF3L1, NUP155, UBL5, CAPNS1, ATP1A1, PRPF38B, SLC25A13, ARF5, PRH2, YTHDF2, RPL7A, EXOSC1, PDCD6, RFC1,
DEFA4, U2AF1, RPL10A, SAP18, CYCS, TEX15, PRDX3, SPTLC1, RAB39A, EIF3I, NME1, EED, IARS1, PUF60, HSPA8, SERPINB3, PSMA1, ACTBL2, ITGA4, SPTAN1, SRSF10, IDH3G, MRPS34, LSM3, PRKAG1,
SRM, DDB1, TMPO, ATP5MF, RBBP4, TRIM21, RPL23, PPP1CB, MRTO4, TRAP1, RPL24, RAP2B, EIF3L, MAPK14, RNH1, TIA1, ACP1, KRT71, HSP90B1, MBD3, RPP30, MCM2, RPS26, PRKCZ, KBTBD6,
TGM1, KPNA3, FLOT1, H1-5, KRT8, CFL1, IDH3A, KRT35, UBR4, CCT2, NUP214, EZR, UBC, WRAP73, NCAPG2, RAB15, CBL, NUDC, EXOSC4, RPS20, ICAM1, HDAC1, MBNL1, CPSF1, KIDINS220,
HNRNPA2B1, RCC1, RPTN, H2AC14, BAZ2A, RPS4X, CYP2C8, EIF2AK2, GAPDH, PDIA3, RPS28, NDUFA5, RTRAF, HP1BP3, ELANE, OAT, BRIX1, SERPINB13, DTNBP1, PSMC6, IGLC2, SEPTIN7, FTSJ3, SRSF1, CLTC,
POTEE, MRPL43, LYAR, RPS9, SIN3A, ATG4B, FBL, H2BC15, QPCT, THOC6, PRPF19, PFDN2, MEN1, FUS, DYNC1LI1, SPTBN1, TUBB, IMPDH2, HIGD1A, NCOR2, ZC3HAV1L, FLNC, PEBP1, RPL14, BRMS1,
MACROH2A1, PAICS, FSCN1, CALML5, DNAJA1, SHOC2, ITSN2, IRGQ, DKC1, NPM1, PRPF6, BAG4, EIF5A, RARS1, AP2M1, KPNB1, EXOSC9, PRPF8, H2BC7, UPF1, PPP1CA, TRRAP, GYS1, CBS, SLC25A4,
XPO1, FARSB, G3BP2, NCBP1, DDX3Y, EIF6, FTO, ACACA, RPS11, CTNNB1, MAPRE1, LRRC59, ETFA, BLOC1S2, GNAI3, CKAP4, PRMT1, GTF3C2, ITGA5, NEFH, SEC24C, CDC5L, SNRPD3, CTSG, MSH2,
KRT80, GTF2I, CARM1, FKBP4, GSN, RPN2, BRCA1, HELLS, RCOR1, NUP188, FBXW7, DHX36, CAPZB, BCR, VPS35, RPL18, LYPLA2, SQSTM1, PRDX1, HSPD1, EIF3C, CSTB, MSH3, KHSRP, CEPT1,
PSMB3, YBX3, DHX15, VHL, RBMX, KDM1A, ATF2, SDCBP, PRPF3, PSMB5, IGLC6, SRRM2, PSMA4, RPLP0, DDX39B, WDR11, QKI, KRT6C, CNN3, GANAB, PRPH, NCOR1, IQGAP3, PRPF39, EIF3K,
COPA, SUPT16H, IGKC, ZC3H4, MPP2, SERPINB2, HSPA6, ANXA4, AHSA1, RPS18, KAT5, PGAM5, SMCHD1, RAC2, DBT, DARS1, HBA2, RAN, RCC2, LETM2, MND1, STAT2, HEATR1, CBR3, CALR,
UNC80, GPC6, SIRT1, TBC1D2B, TCF7L1, NIPSNAP2, HSPA5, MTA1, RAE1, DDX3X, ADAR, P4HB, NUP210, ANXA7, CCT4, AP2A1, VCP, NOP56, RNGTT, EPN1, PFN1, CUL1, PRDX6, PPIA, MAP4,
NAP1L1, RPLP1, PSMD9, ALDH18A1, LARS1, SYK, CCN1, CBX3, DDX6, TFG, TMED10, MCCC2, SERPINH1, ERLIN1, RPL32, RNF20, SNRNP70, ABCE1, NISCH, LUC7L2, OSBPL9, NUDT1, EEF1A1, H2BC26, LIN7A,
PSMD13, KDM6B, TBL1XR1, PHGDH, PIP, GSTP1, MAPK11, CNBP, SNRPE, RAP1B, CDK4, ALDH1B1, KMT5A, TNPO1, APOBEC3B, STON2, EEF1G, MMS22L, MOV10, RPL8, RRS1, SAP130, TGM3, LDHB, PPP2CA,
HSD17B4, ECH1, STAT1, EIF4G1, PTPN14, PDCD6IP, SLC25A6, LANCL1, IGKV1-5, H1-1, EZH2, UBE2M, EDC4, PRKCI, RAB11FIP5, RPS3A, DNAJC7, CANX, C1QBP, HSDL2, SEC24A, TONSL, GCN1, RPL18A, DDOST,
SIN3B, KRT14, SAP30BP, IPO9, IDH3B, AKAP8, DHX57, RPL7L1, CTPS1, DLAT, RPS23, GATAD2B, RBMXL2, UBTF, SRRT, GCH1, MCM3, RPS25, NXF1, ATP5MG, RPL31, DAP3, ANXA2, HBE1, CSE1L,
S100A9, KEAP1, HNRNPU, NONO, ARCN1, H2BC12L, ACOX1, VSIG8, DOK1, POLD1, DMBT1, BCL9, GTF3C3, ATG16L1, DNAJA2, UCK2, IPO4, TENM3, UBE2NL, RRP8, DNM2, HNRNPA1L2, VDAC2, SRSF3, SMARCB1,
SNRPF, SRSF4, HMGA1, PPA1, ACTB, AARS1, FUBP3, CLTCL1, CCT8, H1-6, MSH6, RPS13, PIK3R2, XRCC6, RPS14, RPL13A, RPL5, EEF1A1P5, MCM5, PLOD3, SMC4, NKRF, SQOR, YTHDC2, RFC5,
TRA2A, SF3B1, PGK1, DIMT1, ABCB7, SSB, STRBP, DDX18, GALK1, RPS8, CYP4Z2P, SRI, HBG1, WDR36, EIF5A2, MATR3, SSRP1, ZNF121, YWHAZ, PSMB1, SRSF11, VASP, RPS3, RBM14, PELO,
ERH, LLGL1, ILF3, SEC61A1, ACTG2, RAF1, APOE, STMN1, RO60, KYAT3, H2AC19, LDHA, PTPN11, S100A11, KRT10, RPL26L1, ATXN2L, CTSD, TUBB1, HSPH1, UBE3C, WDR5, BORCS7, ACTC1, EMD,
RPL22, CNOT1, COPG1, EP400, H1-2, H2AC25, HACD3, YAE1, HSP90AA2P, HNRNPR, PPIL1, RBM34, EPS15, LYZ, TTC9C, SNRPD2, ANKHD1, AASS, ADAMTSL4, TTBK2, DUT, KRT31, HNRNPC, GM2A, ARF1,
EEF1A2, LONP1, DHX9, TRMT1L, NDUFS2, PSMB4, RAD51C, SLC2A1, MRPL19, HNRNPM, INPPL1, U2SURP, TPI1, LTF, SUMO1, U2AF2, SUV39H1, EWSR1, HSP90AA1, TOP1, PRKDC, H3C15, PPT1, TSR1, GABARAPL1,
NEDD4, SEC23B, HDAC10, GNB1L, PSMD2, EP300, DDX19A, CCT5, PPP6C, DDX5, RPS2, EIF4G2, SLIT2, COXFA4, TOMM34, RBBP7, WDR6, BCL2L2-PABPN1, H2AC12, TSR2, KRT16, HSPA7, NUDT16L1, DNAJA3, SND1,
ANKFY1, IRS4, RPL13AP3, DAZAP1, AIFM1, DSP, SCRIB, PAFAH1B3, TOP2A, SPRTN, CAT, SUGT1, SRSF5, CSNK2B, SDHA, KRT6A, RPS24, RPL36, TEX10, XPOT, ACOT8, IGHA1, LMNB1, NTPCR, OSBPL11,
CACYBP, SLK, RUVBL1, IGHG2, PSMA3, RAB1A, DIAPH1, RDX, FLCN, TCERG1, SLC25A12, YWHAQ, WDR45B, AAK1, C8orf33, ELAVL1, YWHAB, LGALS7B, PTPN23, EXOSC10, H2BC11, USP16, TUFM, STAU1, KRT76,
CREBBP, SRP14, PRMT5, PSMD3, SCAP, PDCD10, PIK3R3, TUBGCP2, CPSF7, PSMD4, EHMT2, MIF, MTREX, PSMD12, KPNA4, PACS1, RAB7A, SMARCA4, RPS21, PCM1, MAP1B, SART3, RPS15A, NSMAF, CLIC1,
ALDOA, EEF1D, ARL2, GRB2, P4HA1, AHNAK, ACTN1, ACTL6A, NACA, TBC1D15, ETF1, KRT4, RPL23A, TTLL12, ESYT1, ENO1, HSPA4, IGF2R, HNRNPF, ARL1, SMARCC2, PSMC4, BYSL, MPO, CCNB1,
MTA2, BCL9L, TPR, ZYX, DCD, SIRT7, UBAP2L, AKR7A2, CDSN, RPS7, VTN, SNRNP200, BORCS5, GMPPA, ASH2L, RPL30, STBD1, CRKL, HMG20B, RPS5, SFN, MTA3, DYNLL1, ANXA1, GNL3,
CAPZA1, DDX1, PDHA1, H2BC5, NBR1, CCAR1, TIAL1, DDX17, ARHGEF2, PKP1, GTPBP4, TRIM28, KRT85, ARPC3, AAMP, VCL, ACAT1, SAP30L, RPS10, RBM4B, CKB, PRRC2C, H2BC1, TARS1, MYO5C,
DHX16, ALDH9A1, POLR2A, SNRPG, HNRNPUL1, RPL11, YWHAG, AFDN, H2AC13

Gene list: HIST1H2BL
histone cluster 1, H2bl. Histones are basic nuclear proteins that are responsible for the nucleosome structure of the chromosomal fiber in eukaryotes. Two molecules of each of the four core histones (H2A, H2B, H3, and H4) form an octamer, around which approximately 146 bp of DNA is wrapped in repeating units, called nucleosomes. The linker histone, H1, interacts with linker DNA between nucleosomes and functions in the compaction of chromatin into higher order structures. This gene is intronless and encodes a member of the histone H2B family. Transcripts from this gene lack polyA tails but instead contain a palindromic termination element. This gene is found in the small histone gene cluster on chromosome 6p22-p21.3. [provided by RefSeq, Jul 2008] (NCBI Entrez Gene Database, 8340)
Link: http://www.ncbi.nlm.nih.gov/gene/8340
